spermatogonium
Homo sapiens, Harmonizome dataset TISSUES Text-mining Tissue Protein Expression Evidence Scores

An undifferentiated germ cell of a male, originating in a seminiferous tubule and dividing into two primary spermatocytes. (BRENDA Tissue and Enzyme Source Ontology, BTO_0000958)

Set type: tissue
Association: protein-tissue associations from automated text-mining of biomedical literature
Measurement: association by text-mining

Genes (1646):
ZBTB16, STRA8, DAZL, GFRA1, GDNF, NANOS2, ADGRA3, SOHLH1, SOHLH2, IFT122, ETV5, DDX4, DMRT1, MAGEA4, POU5F1, DAZ1, DAZ2, POU5F1B, GNRH1, DNMT3L, SYCP3, NANOS3, UTF1, TSPY1, PCNA,
NANOG, ALG11, BCL6B, TSPY3, TSPY10, PIWIL1, PRM1, MEIG1, AR, SYCP1, TNP1, TEX14, KITLG, FSHR, DNTT, PIWIL2, DDX3Y, SAGE1, PHF7, SRY, DNMT3A, DSPP, DMRTB1, SALL4, PRM2,
SPO11, NDUFAF3, CD9, HSD3B1, AMH, UTP14A, SHBG, ESR2, INTS10, SMC6, H3-3B, H3-3A, INHA, MOV10L1, FGFR3, PGK2, H3-7, ITGA6, CCDC7, PTPN23, ZXDB, DPPA3, TP53, DNMT3B, NEUROG3,
SMC1B, POU3F1, SLC17A5, RBM7, ALKBH4, MYBL1, CREM, CETN1, ID4, ALPP, ALPG, DMRT3, NXF2B, NXF2, PUM2, ALPL, H4C3, H4C2, H4C1, H4C6, H4C5, H4C4, H4C12, H4C11, H4C9,
H4C8, H4C15, H4C14, H4C13, H4C16, SOX3, SDR39U1, MAGEB18, ESR1, SPATA33, ZMYND15, FGF2, CCNA1, PHKA1, TM9SF2, CIMAP1A, GATA4, PHF13, TEX19, RBMY1A1, THY1, TSC22D3, NME5, NANOS1, CASP3,
H2AX, KIT, GPER1, TAF7L, CTAG1A, RAD51, TNP2, UBC, KLHL8, UBA1, DDX19B, RPS27A, H1-6, LHCGR, CTAG1B, CYP26B1, CCNB1, NIF3L1, VRK1, SPATA6, CCNA2, UBB, RNF141, UBR2, CCNB3,
L1TD1, IPO5, SMC5, GJA1, RBM44, ASB17, LHX1, ESYT3, TRAM1, STK11IP, AP2A1, MCM9, BAX, ATP8B3, ATF7IP2, TDRD9, ACR, ARL4A, SDAD1, FUT4, RALGPS2, CNOT7, FGFR2, OSCP1, ODF2,
IGF1, DDX3X, RET, FANK1, MSI2, DNMT1, FIGLA, DHH, NOBOX, TDRD1, RNF4, TGIF2LY, COX6B2, HSPA2, HMGB2, ATRN, CUL4B, PIWIL4, SPEM1, EIF2S3, STK31, FST, BMP4, FSHB, LRWD1,
SLCO6A1, SIN3A, MRFAP1, WSB2, NUP54, KIFC1, ACRV1, B4GALT3, B4GALT2, SPATA18, BOK, SOX2, MAGEB4, FTHL17, CHRAC1, STAR, FOXL2, PRL, TEX101, LDHC, PTCH2, SH3GLB2, RAD54L2, CADM1, SPATA17,
KIFBP, DDX24, MTREX, POFUT1, CMTM2, UCHL1, HUWE1, UBE2B, ASF1B, GRSF1, H1-1, SHKBP1, NXF3, USP1, ZXDA, UTP3, SF3B2, FRY, TF, CTCFL, GLB1, SOX9, RETREG1, KLF4, ACSL3,
TEX11, PSMB3, NLRP14, BRPF1, PDGFRB, AURKB, RAD21, ANAPC10, BNC1, ODF1, EPB41L2, RHOXF1, NRG3, ABCB8, MRGBP, FOS, GCNT4, TGIF2LX, HSPD1, BRD2, MEG3, TAF10, SOX30, CCND1, GAGE1,
GPR19, TAF3, FOXO1, RHOXF2, WT1, NODAL, TEX15, EEF1A1, DHDDS, SSX3, CLDN11, RBMXL2, ATM, DDX47, SERPINB11, UTY, GOPC, TEK, MAGEA3, LAMC3, SLX4, INCENP, CMTM1, MEI1, BSG,
CETN3, YES1, MAN2A2, LHX8, HSFY1, HSFY2, SOX17, DSE, NSUN5, TGFB1, SSX5, EEF1A1P6, NASP, UCHL5, SKIC2, ARTN, H2AC20, H2AC18, H2AC19, AMHR2, UCHL3, SNAP91, RXRB, SPATA4, MCF2L,
CDH2, GCNT1, KIF27, CCNT2, RARA, NRTN, OSBP2, MCFD2, MBD4, TXNDC2, OCLN, GCNT2, CCND3, PRDM1, CDK4, TAF4, COX4I2, SYCP2, MAK, ANKRD17, B4GALT6, ASF1A, TSKS, ASXL2, GPX4,
CDK1, SPAG16, MSI1, VRK2, BNC2, ZPBP, B4GALT1, DICER1, EGR4, GAGE12I, RNF17, CDC25A, SMC3, TUBA1A, PATZ1, CCNY, TSSK2, CDK2, SLC10A6, SPINK2, TAF7, B4GALNT2, NRG1, TSSK6, BAGE2,
ASPG, THAP11, GINS4, GPAT2, CDK12, EPS8, NOSTRIN, MESP1, GPX5, CCND2, CSNK2A2, SMAD5, SBF1, TGFB3, BMP8B, PPP1CC, PRSS42P, RBP1, AKT1, RTEL1, CPB1, IFITM3, CDH1, DNAJA2, UHRF1,
SMCP, LDHA, GAL3ST1, FMR1, CCDC62, RPL10A, HMGB3, CASP9, SPAG6, SPEF2, ABCB9, USP26, RXFP2, BPTF, SUMO1, STAG3, MNX1, SLC39A5, NOTCH1, RARG, DCP1A, TCFL5, BMP8A, RFX4, CCDC6,
RMDN3, CLGN, PLXNA1, NEK1, DPPA5, EXOSC10, PUM1, NLRP4, PDHA2, H3C7, H3C8, H3C4, H3C12, H3C11, RARS1, H3C2, GLI1, GGNBP1, NRARP, PLA2G2C, DDX1, MYCBP2, NSUN2, DND1, GPX1,
MSH6, ACTB, HELLS, RNMT, IGF2, HSPA4, TUBA4A, STAT3, RPS15A, CDKN2D, HSF2, PXT1, AQP7, RECQL5, KHDRBS3, PACRG, SPA17, CYP17A1, SCARA5, SMC2, PFKFB4, ACTG1, ALB, RBM5, CST4,
CTSL, TERT, FGF9, FGF1, SOD2, TMEM225, ATRX, RNF8, AHSA1, CASP8, CLU, CFAP410, ILF2, H3C6, DMC1, MAN2A1, CAPRIN2, PGR, CNTLN, AVEN, SUMO2, RFX2, PRNT, BCL2L1, RSPO1,
DDX25, NR2C1, FZR1, PLCZ1, PGK1, CYP19A1, H3C3, GGN, RB1, H3C10, MAEL, SUN1, DNAH9, NEK2, H3C1, LY6K, USP9Y, GRK4, ANXA5, NECTIN2, BRD3, TRIM27, MAGEC1, BRDT, DDIT4,
SPAG4, FOXJ2, KHDRBS1, PARP2, KDM3A, INSL3, ZAN, GIT2, FGFR4, CLDN3, CCNK, INS, FXR1, CALM2, CALM1, DLL1, NR6A1, LYZL6, CALM3, ST3GAL5, PPP2R1A, CAND1, LYZL1, PPP1R10, ZFY,
DKKL1, MAGEA6, LRBA, RIOX2, C1GALT1, LHB, HNRNPA1, SYPL1, RDH10, KLHL21, TBCA, UBE2H, SAV1, GAPDH, RFX1, SRA1, UBE2A, AKAP3, ANLN, TAF8, NUMA1, SPATA19, AGO2, MAGEA1, HSP90AA1,
SND1, MYB, TEP1, KDM5A, TSPYL2, FABP9, SPACA1, MLH1, ARHGAP1, DNAJB6, EGR3, SMARCA4, PARG, H1-7, MSH5, YBX2, LYZL4, AFF1, FASLG, MICAL2, XRCC6, XPNPEP1, DRC9, CT45A1, ANXA8,
EPPIN, MGAT1, PMAIP1, AKAP4, SPAM1, SMARCA2, HSD11B2, SPAG9, CIB3, MSH4, CATSPER1, MTA1, SPACA3, ACP3, AQP8, COG7, CDY1B, CRISP2, HSPB9, H1-9P, H2BC1, FSIP2, FBXO43, SPATC1, MACROH2A1,
CBY2, PLK1, AKAP11, TUBD1, DNAH8, NAA10, ACTR3, RANBP17, SPIN1, ZP3, HORMAD2, SLBP, DUSP13B, DDX6, SPAG5, SLC2A8, PSME4, ACRBP, CHURC1, H1-2, CAT, PSMC3, HSF1, RSPH1, CDY1,
RIMBP3, MTBP, CATSPER4, GTF2A1L, PRSS21, XPO7, CCIN, TDRD5, AGTPBP1, SPATA25, PLK4, COG5, AKAP5, ZPBP2, APPBP2, SELENBP1, H2AB1, STMN1, SPATA12, MTFR2, DAZAP1, ADCY10, TXNDC8, PARP1, TESK1,
TBPL1, WBP2NL, GOLGA3, ADAD1, GTF2A2, VCL, PBX4, SNORA29, CATSPER2, SP3, EHD4, H2AB2, PPP1R42, CCDC33, MNS1, MIR1244-1, TDRKH, H2AC8, H2AC4, KLHL2, TESMIN, DPY19L2, MTFR1, SUN5, ZFP42,
ADAM2, PFN3, AGAP2, TEKT3, C11orf58, H2AC14, H2AC7, H2AC12, H2AJ, CSTF2T, MACROH2A2, H2AC17, H2AZ2, GTF2A1, H2AC11, ADAM20, AFDN, PAIP2, GLIPR1L1, GOLGA6B, GOLGA6A, CBLL2, RNF32-DT, CATSPER3, CTTN,
OAZ3, LIN52, CDK19, BBOX1, ST13, PIAS2, PABPC1, ESPN, CUL4A, CEP135, H2BC26, H2BC18, H2BC9, H2BC5, PAIP1, DMWD, ISYNA1, ACTL7A, HOOK1, INCA1, H2BC7, H2BC4, REC8, TBP, HFM1,
RNF32, THOC5, KNL1, TJP1, PRKN, ADCY2, MAGEA8, CYLC2, DUSP15, FABP12, MFF, BAZ1A, DNALI1, STON1, ZSCAN12, CNTROB, TDRD12, MSH3, DBT, KDM5B, ARID4B, PEBP1, RACGAP1, AMN, ARSA,
TOPBP1, CDC16, SUN3, CEP55, CABYR, ANKRD26, ZW10, G6PD, TSR2, MYO6, GALNT10, YY2, TMF1, GSTA2, MIF4GD, TAF1L, YAF2, PCSK4, MLH3, SLC39A8, SPANXA1, SPANXA2, GSTA3, PAIP2B, SLC39A14,
GSTA4, NECTIN1, GSTA1, KLHL10, POTEF, CBX3, RPL13A, TDRD6, CDC20, ESPL1, CTNNB1, PPP2R5D, GTPBP2, LYAR, PRSS50, TPTE2, RAD54B, GTPBP1, SPATA7, PHTF1, BASP1, KCNU1, ADAM5, RAPGEF5, ANK1,
CDK18, PKD2L2, LRP8, ATG4C, XRCC1, SLC25A24, UBE2S, SYT6, BEGAIN, HK1, PRDM9, SLC26A8, GLCCI1, WFDC10A, SORD, MAGEA9B, MAGEA9, CCT8, PRPS1L1, KLC3, OAZ2, ACE, CENPE, ASGR2, TSN,
PCNT, EIF4G1, TXN, PHB1, PENK, COCH, SPATA16, ASGR1, ZP2, POLR3D, ADAM21, TEKT4, PRM3, SPAG1, CHN1, TSR1, CREB1, RNF212, TAF6, DNAJB13, EHD1, TRIM15, TRIM10, AGO1, TERB1,
HNRNPDL, NECTIN3, USP2, INSL6, DPY19L3, IL31RA, IZUMO1, FUT3, ZP4, LANCL1, SELENOS, SLC19A2, GGNBP2, KATNAL1, GJB3, TAF1, SPACA4, NGF, SRC, TRIM26, TTLL10, PRPS2, GDF9, CTCF, SLC2A12,
BMF, MAU2, SLC24A1, DPEP3, MARCHF11, STRBP, CDYL, PLK2, SDCCAG8, CYP51A1, RYBP, MDC1, HASPIN, PKNOX2, TEKT1, SPANXD, CDY2A, CPLX1, ELOVL2, RANBP1, DRC5, PDHA1, PTER, H1-0, DNM2,
PPP1CA, SPINT2, CABS1, CRAT, PRPS1, ADCY3, TSSK1B, PAPOLB, TSSK3, CBX1, GAPDHS, TDRD7, ATE1, LYPD4, TSACC, ACTRT3, IL1A, PCDHA3, TDRP, UBE2N, CCDC39, UBE2D2, DBI, CRISP1, SH3BP5,
PATE4, EEA1, TRIM66, PRSS45P, CENPS, CENPF, RNF151, RBBP4, MEA1, MORN2, SPESP1, PSMA8, SLC9C1, LDHB, STARD6, PRSS37, GPC3, HLA-F, HCG4P11, RPS10, CDYL2, FSCB, FMO5, ATP10D, JAM3,
MPZL2, STS, TPTE, SLC25A18, RNASEH2A, KDM4B, ALKBH1, RUSC2, GNL2, MARCHF10, FMO4, HSPA9, MND1, HSPB8, NPAS4, PATE2, CST8, PGAM4, GLIPR1L2, TBCE, GDPD4, PRND, MMEL1, LIG3, FMO2,
DYNC1LI2, NR2C2, CANX, NRDC, ESCO2, VCX, SHCBP1L, HSPA4L, SPATA20, PALLD, POP5, TTC29, VCX2, VDAC2, FSIP1, F11R, PIAS1, TENT2, UBQLN1, OGG1, IFI30, KLHDC3, USP49, TBCEL, BUB3,
STYX, RGS22, TPGS1, VCX3B, SLC2A14, ADCYAP1, DUSP22, ARID4A, KRT83, UBXN8, KNCN, CD46, CREB3L4, GLIPR2, CLDN12, LIPE, GNL1, MYO5A, RAB3A, VCX3A, HERC4, CFAP91, ADAM32, UBL4B, SSX2IP,
RUNX1T1, KPNA6, ZFP37, TSPO, KCNJ16, GMCL1, EXO1, VAPA, TAF5, RASD1, ALKBH5, WDR20, RPS6KA2, XPO1, RESP18, OR1D2, MTMR2, TES, SLC25A31, IFT74, THOC7, SOX5, AKAP1, OVGP1, AGPS,
ZP1, MYH10, CLINT1, APOL1, TCP10L2, TRIM69, TESK2, ASB4, CHD4, RFPL4A, RAB13, ZNRF4, DDIAS, BRS3, KSR2, SPATA22, TRIM38, TAC4, RPP30, GZMK, HSD17B6, COA8, CD300E, HM13, BRCA1,
CD52, PSMC3IP, PCBP3, SYCE2, NPR1, WIPF3, KIF3A, MLLT6, CSAG3, CSAG2, RBSN, RPS6KA3, HLA-DQA1, AURKC, CERS3, ARFRP1, RGPD5, RGPD6, PRLR, UIMC1, NMBR, KRT9, TAGAP, FMO1, SLC7A2,
TRIP13, DCXR, UBR7, ODAD2, MGAM, MOSPD3, DCHS2, PLA2G1B, TCP10L3, SEMG1, RNPEP, CELSR3, GUCY2C, SCMH1, HCRTR1, PYGO2, INSL4, TEX12, MBD3L1, DPH3, CPAP, IZUMO1R, USP42, CSN1S1, MAP7,
NME8, EPS15, PROX2, ATP10A, SHC2, NUP98, NOX5, CAPZA3, CPEB2, KCNA7, DYRK4, PPP1R11, ISLR, NAPA, EQTN, PRPF19, NAA11, TCEA2, TTLL1, CDK16, RAB2A, CAPN11, WRNIP1, ZGLP1, PHF5A,
HSPB3, GCOM1, COPS2, BUB1, PAQR6, ZWILCH, OR5AC2, XPNPEP3, RSPH6A, CENPB, WBP2, CDC25C, PRKAR2B, GHSR, ANKRD37, LIN9, PMP2, RHOD, MBD3L2, RAE1, PHF8, OAZ1, OR1J2, FIGNL1, SPMAP2,
MTM1, CUL3, KIF3B, P3H4, UBE2J1, TXLNGY, SYCE1, NUP62, TRO, SPIRE2, LEO1, C1QBP, PSMA6, PDP2, ASTL, GTF2B, GLIPR1, CDK13, PPP1R7, PPP1R2, PAFAH1B1, ATP6V0D1, ZNF35, LMNB1, SUMO3,
HNRNPC, TSNAX, PPP1R16A, PARP4, FGL1, SLC19A3, SUV39H2, AQP11, SMARCE1, UBL4A, ADGRG2, ACP2, SMARCD2, SERPINB6, TSG101, RSPH4A, POMP, UBE2K, TRIP11, GSTZ1, TAC3, SSNA1, TOX, TOP2B, H3C13,
H3C14, H3C15, DEGS2, SPZ1, JAM2, DMPK, RAB2B, MSH2, INTS1, DIDO1, CAGE1, SARNP, PARP9, SDCBP, SPC24, GPD2, NDRG1, TSSK4, KLF1, FSCN1, DSC3, CHML, AP1M1, PFN4, BLM,
DRC4, SSRP1, PLCB1, MMP8, NTHL1, RXFP1, TROAP, CENPA, KDM4D, GSN, KALRN, DCTN1, IPO4, CD79A, VPS54, ARHGAP20, PMCH, ZNF77, CAMK4, CCT5, CHMP2A, CCNB1IP1, BCL2L10, TOP3A, XPNPEP2,
CFC1, BUB1B, NPM3, MAS1, UBR1, OSBP, HYDIN, OXCT2, PDHB, HES4, LAMC1, HSPB6, SUFU, COX7A2, MED25, RAD51AP1, SMR3B, DDAH1, ADAMTS10, TAF12, GOLPH3, UAP1, LCMT2, PABPC4, KLF17,
OVOL1, NUPR1, LIMK2, BICD2, RPS23, PHLDA1, MIF, GDPD5, LMNB2, CHDH, PAEP, ELP1, KCNK5, IGF2R, TOP1, FETUB, NIPBL, HSPE1, CIRBP, RAB11B, LMBRD1, SPAG8, PIP, HIP1, IREB2,
APEX1, OPLAH, STARD10, KRT6B, SCN3A, ANXA1, ARL17B, NBR2, RPS25, HVCN1, FANCD2, CPSF3, HSPA1B, ALMS1, LIMK1, PEX16, HEXD, MAGI2, OR10A4, GNA13, HBG1, KAT6B, NT5E, BLTP1, LSM14A,
NUP155, VEZT, BYSL, NME1-NME2, SAMD11, CD300LF, MAP2K4, RLN2, SYNE3, AGL, PRKACA, STMN2, SGO2, TALDO1, LPAR5, PTTG1, SLC16A7, ADH1A, ZNF165, SGMS2, CPLX2, VAC14, GSTM5, DIABLO, MYH9,
RNF139, THOP1, DACT1, MIRLET7E, CDSN, DNAI1, CCNI, LIG1, CDK14, AK1, MBOAT2, GNA12, NPC2, PEX3, GOLGA2, PIKFYVE, GNAT3, USP8, ADAMTS16, THOC1, TRIM9, HSPB2, ZBTB48, RAPGEF4, FANCM,
MARVELD2, PRDX4, NAXE, SLC25A16, RAN, KLK11, U2AF1, GRPR, PPARGC1B, CASZ1, NR5A2, TDP1, SCLY, SEPTIN12, SRPK1, OSTF1, ZFX, FTMT, RNF6, MIRLET7D, LMTK2, IFT20, PRKDC, SSX1, PIAS3,
CBS, DHRS2, TRIP12, CDC42, IDH3G, PLB1, AASDHPPT, CLCN3, ARL3, CBX2, RBM23, ARHGEF1, CD55, UCK1, DLAT, PLAAT3, UCKL1, MS4A1, RBMXL1, HNRNPA3, CIZ1, BARD1, CSTF2, SYNJ2, SUV39H1,
DECR1, FEM1B, LNX1, DNAJB1, IDH3A, EIF4A3, UXT, TUSC3, HDAC2, BRCA2, YY1, PTMS, MGST1, ANOS1, CLNS1A, BCL2, NME2, MAP1LC3A, SAA2, RAI1, MYL12A, HEMGN, HDAC1, CCNB2, RAB5A,
H1-5, PMS1, RNF19A, SPAG7, BLOC1S2, NEXN, PRC1, SEPTIN5, IDH3B, STK4, SMAD3, CAPZB, SEMA6B, CADM4, TPP2, AQP9, SLC26A2, UCK2, CREBBP, GLRX3, UNG, MAN1A1, INPP5B, PFN2, PROK1,
CDK11A, TLN2, HIP1R, MUS81, FADS1, HSD17B3, POLD1, PFN1, MAEA, TTL, COPB2, TACC2, PIP5K1A, CAPN6, RAB43, ARHGDIA, CLDN5, PEG3, CYTL1, DOLK, GHRL, CNR1, PLAAT5, RAI14, RBMX,
LEMD3, TGFBR1, RING1, ACOX2, ATR, SPAG11A, PIM2, PGRMC2, FANCI, SPINT1, NBR1, MAP3K11, ACTG2, COPS5, MIR15B, CLPX, SHMT1, MLPH, CAPN5, MME, PDHX, PMS2, MARK4, SLC25A37, TACR3,
EDC3, VAMP4, FKBP8, CNGA1, PRP4K, SPRR1B, ACHE, TGIF1, SLC22A20P, FDFT1, RPS8, PSMB9, DGCR8, KISS1, KRT6A, DYRK1A, MLN, ABCA2, CFTR, SNRPN, JUN, TLK1, TARP, ISCU, SLC26A9,
ARAF, EP400, KAT5, PIP5K1C, TRA2B, ADCY4, CTNNA2, ATP8B1, ZYX, GFER, GSX2, DNAH5, SLC6A7, CEL, KIF5C, PPM1B, SPAG11B, FN1, CLIP1, ING2, KISS1R, PRSS3, FBXO5, PLG, IRS2,
TSGA10, PDE7B, PREP, AKR1B1, NOS3, PRSS12, PER1, DVL3, NUCLEOLIN, ADCY7, TACC1, ARPC3, GSR, SMC1A, CTNND1, SEC63, KIF2C, PHC2, CHD3, NKD1, WIPF2
